Gene list: postsynapse assembly
Species: Homo sapiens
Database: Harmonizome dataset GO Biological Process Annotations 2025
Link: http://amigo.geneontology.org/amigo/term/GO:0099068
Set type: biological process
Association: gene-biological process associations from curated gene annotations
Measurement: association by literature curation

Genes (8):
CORIN, NLGN1, NLGN2, NLGN3, NRXN1, NRXN2, WNT5A, WNT7A
